Organism: Homo sapiens
Source: Human Phenotype Ontology gene annotations

Genes with this phenotype in their diseases (1):
- HBB (hemoglobin subunit beta): Hemoglobin D disease (ORPHA:90039, occasional)

Phenotype: Sickled erythrocytes
An irreversible distortion of the morphology of an erythrocyte such that the cells are elongated and curved, resembling the blade of a sickle (the hand-held agricultural tool traditionally used to harvest grains).
Identifier: HP:0030058
Parent terms: is a Poikilocytosis
